# negative regulation of nucleotide metabolic process

Organism: Mus musculus
Source: miEAA, miRPathDB GO Biological process mature

microRNAs (1):
- mmu-miR-2861
